U6 snRNA 3'-end binding
Mus musculus, Gene Ontology annotations

Binding to a U6 small nuclear RNA (U6 snRNA) at the 3' end.

Identifier: GO:0030629
Synonyms: U6 snRNA 3' end binding
Parent terms: is a U6 snRNA binding
Aspect: molecular function
Evidence codes: IEA electronic annotation; ISO sequence orthology; ISS sequence or structural similarity

Genes annotated directly (2):
- Lsm3 (LSM3 homolog, U6 small nuclear RNA and mRNA degradation associated): enables, ISO; IEA
- Mettl16 (methyltransferase 16, N6-methyladenosine): enables, ISS; IEA; ISO
